probenecid
Homo sapiens, DrugCentral

Targets (8):
- CA12 (carbonic anhydrase 12): pKi 5.9; enzyme
- CA2 (carbonic anhydrase 2): pKi 6.37; enzyme
- CA9 (carbonic anhydrase 9): pKi 6.44; enzyme
- SLC22A11 (solute carrier family 22 member 11): inhibitor; mechanism of action; transporter
- SLC22A12 (solute carrier family 22 member 12): pIC50 4.3; transporter
- SLC22A6 (solute carrier family 22 member 6): inhibitor; mechanism of action; pIC50 4.9; transporter
- SLC22A8 (solute carrier family 22 member 8): inhibitor; mechanism of action; transporter
- UGT1A7 (UDP glucuronosyltransferase family 1 member A7): pKi 4.02; enzyme
